Organism: Mus musculus
Source: singleCellBase
Tissue: Skin

Markers, PMID 31350177 (2):
Cd4, Tcrb

Cell type: CD4 T cells, Skin
Subtypes: Effector CD4 T cells
Papers: Treg cells promote the SREBP1-dependent metabolic fitness of tumor-promoting macrophages via repression of CD8+ T cell- derived interferon-gamma
